Organism: Homo sapiens
Source: GTRD 20.06 (part 2 of 9)
Method: at least one ChIP-seq meta-cluster of the factor in the promoter, -1000 to +100 bp from the transcription start site

Bound genes, continued:
ANKRD40, ANKRD42, ANKRD42-DT, ANKRD44, ANKRD45, ANKRD46, ANKRD49, ANKRD49P2, ANKRD50, ANKRD52, ANKRD53, ANKRD54, ANKRD55, ANKRD55-AS1, ANKRD6, ANKRD60, ANKRD61, ANKRD62, ANKRD63, ANKRD66, ANKRD9, ANKS1A, ANKS1B, ANKS3, ANKS6,
ANKUB1, ANKZF1, ANLN, ANO1, ANO10, ANO3, ANO6, ANO7, ANO8, ANP32A, ANP32B, ANP32E, ANPEP, ANTKMT, ANTXR1, ANTXR2, ANXA1, ANXA11, ANXA2, ANXA2R, ANXA2R-AS1, ANXA3, ANXA4, ANXA5, ANXA6,
ANXA7, ANXA8L1, ANXA9, AOAH, AOC2, AOPEP, AOX1, AOX2P, AP000282.1, AP000347.2, AP000350.5, AP000355.1, AP000424.2, AP000477.2, AP000547.3, AP000640.1, AP000692.2, AP000755.2, AP000757.2, AP000769.2, AP000781.1, AP000786.1, AP000842.1, AP000857.2, AP000864.1,
AP000873.4, AP000879.2, AP000892.1, AP000894.4, AP000936.1, AP000943.1, AP000944.1, AP001005.3, AP001007.2, AP001025.1, AP001033.2, AP001046.1, AP001056.1, AP001062.1, AP001062.2, AP001062.3, AP001063.1, AP001107.3, AP001107.5, AP001160.2, AP001160.3, AP001172.2, AP001178.1, AP001180.2, AP001180.4,
AP001189.4, AP001189.5, AP001267.1, AP001267.2, AP001267.4, AP001269.4, AP001363.2, AP001372.1, AP001412.1, AP001432.1, AP001437.1, AP001439.1, AP001453.1, AP001469.2, AP001496.2, AP001527.1, AP001596.1, AP001619.1, AP001893.3, AP001922.6, AP001970.1, AP001972.2, AP001972.4, AP002336.1, AP002358.1,
AP002360.2, AP002433.1, AP002478.2, AP002761.4, AP002770.1, AP002807.1, AP003031.1, AP003059.1, AP003059.2, AP003064.1, AP003064.2, AP003068.1, AP003068.3, AP003071.1, AP003071.3, AP003086.1, AP003096.1, AP003119.1, AP003119.3, AP003174.1, AP003174.2, AP003181.1, AP003306.1, AP003354.2, AP003392.4,
AP003396.3, AP003419.2, AP003419.3, AP003472.2, AP003550.1, AP003717.1, AP004609.1, AP004609.3, AP005062.1, AP005121.2, AP005131.2, AP005131.3, AP005131.7, AP005137.2, AP005329.2, AP005329.3, AP005432.2, AP005436.1, AP005436.2, AP006259.1, AP006287.2, AP006621.1, AP006621.4, AP006623.1, AP007216.1,
AP1AR, AP1B1, AP1G1, AP1G2, AP1M1, AP1M2, AP1S1, AP1S2, AP1S3, AP2A1, AP2A2, AP2B1, AP2M1, AP2S1, AP3B1, AP3B2, AP3D1, AP3M1, AP3M2, AP3S1, AP3S2, AP4B1, AP4E1, AP4M1, AP4S1,
AP5B1, AP5M1, AP5S1, AP5Z1, APAF1, APBA1, APBA2, APBA3, APBB1, APBB1IP, APBB2, APBB3, APC, APC2, APCDD1, APEH, APEX1, APEX2, APH1A, APH1B, API5, APIP, APLF, APLN, APLNR,
APLP1, APLP2, APMAP, APOB, APOBEC3A, APOBEC3B, APOBEC3C, APOBEC3D, APOBEC3F, APOBEC3G, APOBR, APOE, APOH, APOL2, APOL3, APOL6, APOLD1, APOLTP, APOM, APOO, APOOL, APP, APP-DT, APPBP2, APPL1,
APPL2, APRT, APTR, APTX, AQP11, AQP3, AQP4, AQP4-AS1, AQP5, AQP5-AS1, AQP6, AQP7, AQP8, AQP9, AQR, AR, ARAF, ARAP1, ARAP2, ARAP2-AS1, ARAP3, ARB2A, ARC, AREG, AREL1,
ARF1, ARF3, ARF4, ARF5, ARF6, ARFGAP1, ARFGAP2, ARFGAP3, ARFGEF1, ARFGEF1-DT, ARFGEF2, ARFGEF3, ARFIP1, ARFIP2, ARFRP1, ARG2, ARGLU1, ARHGAP1, ARHGAP10, ARHGAP11A, ARHGAP11B-DT, ARHGAP12, ARHGAP15, ARHGAP17, ARHGAP18,
ARHGAP19, ARHGAP19-SLIT1, ARHGAP20, ARHGAP21, ARHGAP22, ARHGAP23, ARHGAP24, ARHGAP25, ARHGAP26, ARHGAP27, ARHGAP27P1-BPTFP1-KPNA2P3, ARHGAP28, ARHGAP29, ARHGAP29-AS1, ARHGAP30, ARHGAP31, ARHGAP31-AS1, ARHGAP32, ARHGAP33, ARHGAP35, ARHGAP4, ARHGAP40, ARHGAP42, ARHGAP42-AS1, ARHGAP44,
ARHGAP45, ARHGAP5, ARHGAP8, ARHGAP9, ARHGDIA, ARHGDIB, ARHGDIG, ARHGEF1, ARHGEF10, ARHGEF10L, ARHGEF11, ARHGEF12, ARHGEF16, ARHGEF17, ARHGEF17-AS1, ARHGEF18, ARHGEF19, ARHGEF2, ARHGEF2-AS1, ARHGEF2-AS2, ARHGEF25, ARHGEF26-AS1, ARHGEF28, ARHGEF3, ARHGEF33,
ARHGEF37, ARHGEF38, ARHGEF39, ARHGEF4, ARHGEF4-AS1, ARHGEF40, ARHGEF6, ARHGEF7, ARHGEF7-AS2, ARHGEF9, ARID1A, ARID1B, ARID2, ARID3A, ARID3B, ARID3C, ARID4A, ARID4B, ARID5A, ARID5B, ARIH1, ARIH2, ARIH2OS, ARK2C, ARK2N,
ARL1, ARL11, ARL13B, ARL14, ARL14EP, ARL14EPL, ARL15, ARL16, ARL17B, ARL2, ARL2-SNX15, ARL2BP, ARL3, ARL4A, ARL4C, ARL4D, ARL5A, ARL5AP3, ARL5B, ARL6, ARL6IP1, ARL6IP4, ARL6IP5, ARL6IP6, ARL8A,
ARL8B, ARLN, ARLNC1, ARMC1, ARMC10, ARMC12, ARMC2, ARMC5, ARMC6, ARMC7, ARMC8, ARMC9, ARMCX2, ARMCX3, ARMCX4, ARMCX5, ARMCX5-GPRASP2, ARMCX6, ARMH1, ARMH3, ARMH4, ARNT, ARNT2, ARPC1A, ARPC1B,
ARPC2, ARPC3, ARPC4, ARPC4-TTLL3, ARPC5, ARPC5L, ARPIN, ARPIN-AP3S2, ARPP19, ARPP21, ARPP21-AS1, ARRB1, ARRB2, ARRDC1, ARRDC1-AS1, ARRDC2, ARRDC3, ARRDC3-AS1, ARSA, ARSB, ARSG, ARSI, ARSJ, ARSK, ARSL,
ART1, ART4, ART5, ARTN, ARV1, ARVCF, ARX, ASAH1, ASAH2, ASAH2B, ASAP1, ASAP2, ASAP3, ASB1, ASB12, ASB13, ASB15-AS1, ASB16-AS1, ASB2, ASB5, ASB6, ASB7, ASB8, ASB9, ASCC1,
ASCC2, ASCC3, ASF1A, ASF1B, ASGR1, ASH1L, ASH2L, ASIC1, ASIC2, ASIC4, ASIP, ASL, ASNS, ASNSD1, ASPDH, ASPG, ASPH, ASPHD1, ASPHD2, ASPM, ASPNAT, ASPSCR1, ASRGL1, ASS1, ASTE1,
ASTILCS, ASTL, ASTN1, ASTN2, ASXL1, ASXL2, ASXL3, ATAD1, ATAD2, ATAD2B, ATAD3A, ATAD3B, ATAD5, ATAT1, ATCAY, ATE1, ATF1, ATF2, ATF3, ATF4, ATF5, ATF6, ATF6-DT, ATF6B, ATF7,
ATF7-NPFF, ATF7IP, ATF7IP2, ATG10, ATG101, ATG12, ATG13, ATG14, ATG16L1, ATG16L2, ATG2A, ATG2B, ATG3, ATG4A, ATG4B, ATG4C, ATG4D, ATG5, ATG7, ATG9A, ATG9B, ATIC, ATL1, ATL2, ATL3,
ATM, ATMIN, ATN1, ATOH8, ATOSA, ATOSB, ATOX1, ATP10A, ATP10B, ATP10D, ATP11A, ATP11B, ATP11C, ATP13A1, ATP13A2, ATP13A3, ATP13A4, ATP13A5, ATP1A1, ATP1A1-AS1, ATP1A2, ATP1A3, ATP1B1, ATP1B2, ATP1B3,
ATP23, ATP2A1, ATP2A1-AS1, ATP2A2, ATP2A3, ATP2B1, ATP2B1-AS1, ATP2B2, ATP2B3, ATP2B4, ATP2C1, ATP5F1A, ATP5F1B, ATP5F1C, ATP5F1D, ATP5F1E, ATP5IF1, ATP5MC1, ATP5MC2, ATP5MC3, ATP5ME, ATP5MF, ATP5MF-PTCD1, ATP5MFP1, ATP5MG,
ATP5MGP3, ATP5MJ, ATP5MK, ATP5PB, ATP5PD, ATP5PDP1, ATP5PDP3, ATP5PF, ATP5PFP4, ATP5PO, ATP6AP1, ATP6AP1-DT, ATP6AP2, ATP6V0A1, ATP6V0A2, ATP6V0A4, ATP6V0B, ATP6V0C, ATP6V0CP3, ATP6V0D1, ATP6V0D1-DT, ATP6V0D2, ATP6V0E1, ATP6V0E1P4, ATP6V0E2,
ATP6V1A, ATP6V1B1, ATP6V1B1-AS1, ATP6V1B2, ATP6V1C1, ATP6V1C2, ATP6V1D, ATP6V1E1, ATP6V1E2, ATP6V1F, ATP6V1FP1, ATP6V1FP2, ATP6V1G1, ATP6V1G2, ATP6V1G2-DDX39B, ATP6V1H, ATP7A, ATP7B, ATP8A1, ATP8A2, ATP8B1, ATP8B1-AS1, ATP8B2, ATP8B3, ATP8B4,
ATP9A, ATP9B, ATPAF1, ATPAF2, ATPSCKMT, ATR, ATRAID, ATRN, ATRNL1, ATRX, ATXN1, ATXN10, ATXN1L, ATXN2, ATXN2-AS, ATXN2L, ATXN3, ATXN7, ATXN7L1, ATXN7L2, ATXN7L3, ATXN7L3-AS1, ATXN7L3B, AUH, AUNIP,
AUP1, AURKA, AURKAIP1, AURKB, AUTS2, AVEN, AVIL, AVL9, AVPI1, AVPR1B, AVPR1B-DT, AVPR2, AXDND1, AXIN1, AXIN2, AXL, AZGP1, AZGP1P1, AZGP1P2, AZI2, AZIN1, AZIN2, AZU1, B2M, B3GALNT1,
B3GALNT2, B3GALT4, B3GALT5, B3GALT5-AS1, B3GALT6, B3GALT9, B3GAT3, B3GLCT, B3GNT2, B3GNT3, B3GNT4, B3GNT5, B3GNT7, B3GNT8, B4GALNT1, B4GALNT2, B4GALNT3, B4GALT1, B4GALT1-AS1, B4GALT2, B4GALT3, B4GALT4, B4GALT5, B4GALT6, B4GALT7,
B4GAT1, B4GAT1-DT, B9D1, B9D2, BAALC, BABAM1, BABAM2, BACC1, BACE1, BACH1-IT1, BACH2, BAD, BAG1, BAG2, BAG3, BAG4, BAG5, BAG6, BAHCC1, BAHD1, BAIAP2, BAIAP2-DT, BAIAP2L1, BAIAP3, BAK1,
BALR6, BAMBI, BANF1, BANK1, BANP, BAP1, BARD1, BARHL1, BARX1, BARX1-DT, BASP1, BASP1-AS1, BATF, BATF2, BATF3, BAX, BAZ1A, BAZ1A-AS1, BAZ1B, BAZ2A, BAZ2B, BAZ2B-AS1, BBC3, BBIP1, BBLN,
BBOF1, BBOX1, BBS1, BBS10, BBS12, BBS2, BBS4, BBS7-DT, BBS9, BBX, BCAM, BCAN, BCAN-AS2, BCAP29, BCAP31, BCAR1, BCAR3, BCAS1, BCAS2, BCAS3, BCAS4, BCAT1, BCAT2, BCCIP, BCDIN3D,
BCDIN3D-AS1, BCKDHA, BCKDHB, BCKDK, BCL10, BCL11A, BCL11B, BCL2, BCL2A1, BCL2L1, BCL2L11, BCL2L12, BCL2L13, BCL2L14, BCL2L2, BCL2L2-PABPN1, BCL3, BCL6, BCL6B, BCL7A, BCL7B, BCL7C, BCL9, BCL9L, BCLAF1,
BCLAF3, BCO2, BCOR, BCORL1, BCORP1, BCR, BCRP2, BCRP8, BCS1L, BCYRN1, BDH1, BDH2, BDKRB1, BDKRB2, BDNF, BDNF-AS, BDP1, BEAN1, BEAN1-AS1, BECN1, BEGAIN, BEND3, BEND6, BEST1, BEST2,
BEST3, BET1, BET1L, BEX2, BEX3, BFAR, BFSP1, BFSP2, BFSP2-AS1, BGLAP, BGN, BHLHA15, BHLHE22-AS1, BHLHE40, BHLHE40-AS1, BHLHE41, BICC1, BICD1, BICD1-AS1, BICD2, BICDL1, BICDL2, BICRA, BICRA-AS2, BICRAL,
BID, BIK, BIN1, BIN2, BIN3, BIRC2, BIRC3, BIRC5, BIRC6, BIRC7, BIVM, BKGD, BLACAT1, BLACE, BLCAP, BLM, BLMH, BLOC1S1, BLOC1S2, BLOC1S3, BLOC1S4, BLOC1S5, BLOC1S5-TXNDC5, BLOC1S6, BLTP1,
BLTP2, BLTP3A, BLTP3B, BLTP3B-DT, BLVRA, BLVRB, BLZF1, BMAL1, BMAL2, BMERB1, BMF, BMI1, BMP1, BMP2, BMP2K, BMP2K-DT, BMP3, BMP4, BMP6, BMP7, BMP8A, BMP8B, BMPER, BMPR1A, BMPR1B,
BMPR2, BMS1, BMS1P1, BMS1P4, BMS1P4-AGAP5, BNC1, BNC2, BNC2-AS1, BNIP1, BNIP2, BNIP3, BNIP3L, BNIP3P34, BOC, BOD1, BOD1L1, BOK, BOLA1, BOLA2B, BOLA2P2, BOLA2P3, BOLA3, BOLA3-DT, BOLL, BOP1,
BORA, BORCS5, BORCS7, BORCS8, BPESC1, BPGM, BPHL, BPI, BPIFB1, BPIFB4, BPNT1, BPNT2, BPTF, BRAF, BRAP, BRAT1, BRCA1, BRCA2, BRCC3, BRD1, BRD10, BRD2, BRD3, BRD3OS, BRD4,
BRD7, BRD7P5, BRD8, BRD9, BRD9P1, BRF1, BRF2, BRI3, BRI3BP, BRI3P2, BRICD5, BRINP1, BRINP2, BRINP3, BRINP3-DT, BRIP1, BRIX1, BRK1, BRME1, BRMS1, BRMS1L, BROX, BRPF1, BRPF3, BRSK1,
BRSK2, BRWD1, BRWD3, BSCL2, BSDC1, BSG, BSN, BSN-DT, BSPRY, BST1, BST2, BSX, BTAF1, BTBD1, BTBD10, BTBD16, BTBD18, BTBD19, BTBD2, BTBD3, BTBD3-AS1, BTBD6, BTBD7, BTBD8, BTBD9,
BTC, BTD, BTF3, BTF3L4, BTG1, BTG2, BTG2-DT, BTG3, BTG3-AS1, BTG4, BTK, BTN2A1, BTN2A2, BTN2A3P, BTN3A1, BTN3A2, BTN3A3, BTNL12P, BTNL8, BTNL9, BTRC, BUB1, BUB1B, BUB3, BUD13,
BUD13-DT, BUD23, BUD31, BX088723.1, BX284668.6, BX322234.2, BX323046.1, BX539320.1, BX649601.1, BYSL, BZW1, BZW1-AS1, BZW2, C10orf113, C10orf143, C10orf55, C10orf67, C10orf88, C10orf88B, C10orf90, C10orf95, C10orf95-AS1, C11orf21, C11orf24, C11orf42,
C11orf52, C11orf58, C11orf65, C11orf68, C11orf71, C11orf86, C11orf91, C11orf96, C11orf97, C11orf98, C12orf42, C12orf43, C12orf56, C12orf57, C12orf60, C12orf75, C12orf76, C13orf46, C14orf119, C14orf39, C14orf93, C15orf40, C15orf61, C15orf62, C16orf46,
C16orf54, C16orf86, C16orf89, C16orf95, C16orf95-DT, C17orf100, C17orf107, C17orf113, C17orf114, C17orf58, C17orf67, C17orf75, C18orf32, C18orf54, C19orf12, C19orf25, C19orf33, C19orf38, C19orf44, C19orf47, C19orf48P, C19orf53, C19orf73, C19orf81, C19orf84,
C1D, C1GALT1, C1GALT1C1, C1GALT1C1L, C1orf105, C1orf122, C1orf141, C1orf159, C1orf167, C1orf174, C1orf198, C1orf21, C1orf21-DT, C1orf216, C1orf220, C1orf226, C1orf35, C1orf50, C1orf52, C1orf53, C1orf56, C1orf74, C1QA, C1QBP, C1QL1,
C1QL2, C1QL3, C1QL4, C1QTNF1, C1QTNF1-AS1, C1QTNF2, C1QTNF5, C1QTNF6, C1QTNF8, C1R, C1RL, C1RL-AS1, C1S, C2, C20orf141, C20orf203, C21orf58, C21orf91, C22orf23, C22orf39, C22orf46P, C2CD2, C2CD2L, C2CD3, C2CD4B,
C2CD4C, C2CD5, C2orf15, C2orf42, C2orf48, C2orf68, C2orf69, C2orf72, C2orf76, C2orf80, C2orf92, C3, C3AR1, C3orf36, C3orf38, C3orf49, C3orf52, C3orf62, C3orf80, C3orf86P, C3P1, C4BPA, C4BPB, C4orf33, C4orf36,
C4orf46, C4orf51, C4orf54, C5, C5AR1, C5AR2, C5orf15, C5orf22, C5orf24, C5orf34, C5orf46, C5orf47, C5orf63, C6orf120, C6orf132, C6orf136, C6orf141, C6orf47, C6orf52, C6orf62, C6orf89, C7, C7orf25, C7orf57, C7orf78,
C8G, C8orf17, C8orf33, C8orf34, C8orf34-AS1, C8orf44, C8orf48, C8orf58, C8orf76, C8orf82, C8orf88, C9, C9orf153, C9orf163, C9orf40, C9orf43, C9orf50, C9orf57, C9orf72, C9orf78, C9orf85, CA1, CA10, CA11, CA12,
CA13, CA14, CA2, CA5B, CA5BP1, CA8, CA9, CAAP1, CAB39, CAB39L, CABCOCO1, CABIN1, CABLES1, CABLES2, CABP1, CABP1-DT, CABYR, CACFD1, CACHD1, CACNA1A, CACNA1D, CACNA1E, CACNA1G, CACNA1G-AS1, CACNA1H,
CACNA1I, CACNA2D1, CACNA2D1-AS1, CACNA2D3, CACNA2D4, CACNB1, CACNB2, CACNB3, CACNB4, CACNG2, CACNG6, CACNG7, CACNG8, CACTIN, CACTIN-AS1, CACUL1, CACYBP, CAD, CADM1, CADM2, CADM4, CADPS2, CAGE1, CALB1, CALB2,
CALCA, CALCB, CALCOCO1, CALCOCO2, CALCP, CALCRL, CALD1, CALHM2, CALHM3, CALHM5, CALHM6, CALM1, CALM2, CALM3, CALML4, CALR, CALR3, CALU, CAMK1, CAMK1D, CAMK1G, CAMK2B, CAMK2D, CAMK2G, CAMK2N1,
CAMK2N2, CAMK4, CAMKK1, CAMKK2, CAMKMT, CAMKV, CAMLG, CAMP, CAMSAP1, CAMSAP2, CAMTA1, CAMTA2, CAND1, CAND2, CANT1, CANX, CAP1, CAP1P2, CAP2, CAPG, CAPN1, CAPN1-AS1, CAPN10, CAPN10-DT, CAPN11,
CAPN12, CAPN14, CAPN15, CAPN2, CAPN3, CAPN5, CAPN7, CAPN8, CAPN9, CAPNS1, CAPRIN1, CAPRIN2, CAPS, CAPS2, CAPSL, CAPSL-DT, CAPZA1, CAPZA2, CAPZB, CARD10, CARD14, CARD16, CARD19, CARD6, CARD8,
CARD9, CARF, CARHSP1, CARHSP1-DT, CARM1, CARMIL1, CARMIL2, CARMIL2P1, CARMIL3, CARNMT1, CARNS1, CARS1, CARS2, CASC11, CASC18, CASC2, CASC3, CASC9, CASD1, CASK, CASKIN1, CASKIN2, CASP1, CASP10, CASP2,
CASP3, CASP4, CASP5, CASP6, CASP7, CASP8, CASP8AP2, CASP9, CASQ2, CASS4, CAST, CASTOR1, CASTOR2, CASTOR3P, CASZ1, CAT, CATIP, CATIP-AS1, CATIP-AS2, CATSPER1, CATSPER2P1, CATSPER2P2, CATSPER4, CATSPERD, CATSPERE,
CATSPERG, CATSPERQ, CATSPERT, CAV1, CAV2, CAV2-DT, CAVIN1, CAVIN2, CAVIN3, CBFA2T2, CBFA2T3, CBFB, CBL, CBLB, CBLL1, CBLL1-AS1, CBLN1, CBLN2, CBLN3, CBR1, CBR3, CBR3-AS1, CBR4, CBX1, CBX2,
CBX3, CBX3P2, CBX4, CBX5, CBX6, CBX7, CBX8, CBY1, CC2D1A, CC2D1B, CC2D2A, CC2D2B, CCAR1, CCAR2, CCAT2, CCBE1, CCDC102A, CCDC102B, CCDC106, CCDC107, CCDC110, CCDC112, CCDC117, CCDC12, CCDC120,
CCDC121, CCDC122, CCDC124, CCDC125, CCDC126, CCDC127, CCDC13, CCDC134, CCDC136, CCDC137, CCDC137P1, CCDC138, CCDC14, CCDC140, CCDC142, CCDC144A, CCDC144CP, CCDC144NL, CCDC146, CCDC148, CCDC149, CCDC15, CCDC150, CCDC157, CCDC159,
CCDC162P, CCDC163, CCDC167, CCDC169, CCDC169-SOHLH2, CCDC170, CCDC171, CCDC172, CCDC174, CCDC175, CCDC177, CCDC178, CCDC18, CCDC181, CCDC183-AS1, CCDC184, CCDC186, CCDC187, CCDC191, CCDC192, CCDC194, CCDC196, CCDC22, CCDC24, CCDC25,
CCDC28A, CCDC28A-AS1, CCDC28B, CCDC3, CCDC30, CCDC32, CCDC33, CCDC33-AS1, CCDC34, CCDC38, CCDC39-AS1, CCDC40, CCDC42, CCDC43, CCDC47, CCDC50, CCDC51, CCDC57, CCDC59, CCDC6, CCDC61, CCDC62, CCDC63, CCDC66, CCDC68,
CCDC69, CCDC7, CCDC71L, CCDC74A, CCDC74B, CCDC77, CCDC78, CCDC80, CCDC81, CCDC82, CCDC83, CCDC85A, CCDC85B, CCDC85C, CCDC86, CCDC86-AS1, CCDC86P2, CCDC87, CCDC88A, CCDC88B, CCDC88C, CCDC88C-DT, CCDC9, CCDC90B, CCDC91,
CCDC92, CCDC92B, CCDC93, CCDC97, CCDC9B, CCER1, CCHCR1, CCK, CCKBR, CCL13, CCL16, CCL19, CCL2, CCL23, CCL24, CCL26, CCL27, CCL28, CCL3-AS1, CCL3L3, CCL4, CCL4L2, CCL7, CCL8, CCM2,
CCM2L, CCN1, CCN2, CCN3, CCN5, CCNA1, CCNA2, CCNB1, CCNB1IP1, CCNB2, CCNB2P1, CCNB3, CCNC, CCND1, CCND2, CCND3, CCNDBP1, CCNE1, CCNE2, CCNF, CCNG1, CCNG2, CCNG2P1, CCNH, CCNI,
CCNI2, CCNJ, CCNJL, CCNK, CCNL1, CCNL2, CCNO, CCNO-DT, CCNP, CCNT1, CCNT2, CCNY, CCNYL1, CCNYL7, CCPG1, CCR1, CCR10, CCR3, CCR5, CCR5AS, CCRL2, CCS, CCSAP, CCSER1, CCSER2,
CCT2, CCT3, CCT4, CCT5, CCT6A, CCT6B, CCT6P1, CCT6P2, CCT6P3, CCT7, CCT7P2, CCT8, CCZ1, CCZ1B, CCZ1P1, CD101, CD101-AS1, CD109, CD109-AS1, CD151, CD163, CD163L1, CD164, CD19, CD200,
CD22, CD24, CD244, CD247, CD27-AS1, CD274, CD276, CD2AP, CD2BP2, CD300A, CD300C, CD300LB, CD300LD, CD300LD-AS1, CD300LF, CD300LG, CD302, CD320, CD33, CD34, CD36, CD3E, CD40, CD44, CD44-DT,
CD46, CD46P1, CD47, CD48, CD52, CD53, CD55, CD58, CD59, CD6, CD63, CD63-AS1, CD68, CD7, CD70, CD72, CD79A, CD80, CD81, CD82, CD83, CD8A, CD9, CD93, CD99,
CD99L2, CD99P1, CDA, CDADC1, CDAN1, CDC123, CDC14A, CDC14B, CDC16, CDC20, CDC20-DT, CDC20B, CDC23, CDC25A, CDC25B, CDC25C, CDC26, CDC27, CDC34, CDC37, CDC37L1, CDC37L1-DT, CDC40, CDC42, CDC42BPA,
CDC42BPB, CDC42BPG, CDC42EP1, CDC42EP2, CDC42EP3, CDC42EP4, CDC42SE1, CDC42SE2, CDC45, CDC50A, CDC5L, CDC6, CDC7, CDC73, CDCA2, CDCA3, CDCA4, CDCA5, CDCA7, CDCA7L, CDCA8, CDCP1, CDCP2, CDH1, CDH10,
CDH11, CDH12, CDH13-AS2, CDH15, CDH16, CDH18, CDH2, CDH22, CDH23, CDH24, CDH26, CDH3, CDH4, CDH5, CDH6, CDH7, CDH8, CDH8-AS1, CDHR1, CDHR2, CDHR3, CDHR4, CDIN1, CDIP1, CDIPT,
CDIPTOSP, CDK1, CDK10, CDK11A, CDK11B, CDK12, CDK13, CDK14, CDK15, CDK16, CDK17, CDK18, CDK19, CDK2, CDK20, CDK2AP1, CDK2AP2, CDK3, CDK4, CDK5, CDK5R1, CDK5R2, CDK5RAP1, CDK5RAP2, CDK5RAP3,
CDK6, CDK6-AS1, CDK7, CDK8, CDK9, CDKAL1, CDKL1, CDKL2, CDKL3, CDKL4, CDKL5, CDKN1A, CDKN1B, CDKN1C, CDKN2A, CDKN2AIP, CDKN2B, CDKN2B-AS1, CDKN2C, CDKN2D, CDKN3, CDNF, CDON, CDPF1, CDR2,
CDR2-DT, CDR2L, CDRT15P3, CDRT4, CDS2, CDSN, CDT1, CDV3, CDYL, CDYL-AS1, CDYL2, CEACAM1, CEACAM16-AS1, CEACAM19, CEACAM21, CEACAM3, CEACAM4, CEACAM5, CEACAM7, CEBPA, CEBPA-DT, CEBPB, CEBPB-AS1, CEBPD, CEBPG,
CEBPZ, CEBPZOS, CECR2, CECR3, CELA3B, CELF1, CELF2, CELF2-AS2, CELF3, CELF4, CELF5, CELF6, CELSR1, CELSR2, CELSR3, CEMIP, CEMIP2, CEMP1, CENATAC, CEND1, CENPA, CENPB, CENPBD1P, CENPC, CENPE,
CENPF, CENPH, CENPI, CENPK, CENPL, CENPM, CENPN, CENPO, CENPP, CENPQ, CENPS, CENPS-CORT, CENPT, CENPU, CENPV, CENPW, CENPX, CEP104, CEP112, CEP120, CEP126, CEP128, CEP131, CEP135, CEP152,
CEP162, CEP170, CEP19, CEP192, CEP20, CEP250, CEP290, CEP295, CEP295NL, CEP350, CEP41, CEP43, CEP44, CEP55, CEP57, CEP57L1, CEP63, CEP68, CEP70, CEP72, CEP76, CEP78, CEP83, CEP83-DT, CEP85,
CEP85L, CEP89, CEP95, CEP97, CEPT1, CERCAM, CERK, CERS1, CERS2, CERS4, CERS5, CERS6, CERT1, CES2, CES3, CES4A, CES5A, CETN2, CETN3, CETN3-AS1, CFAP100, CFAP100-DT, CFAP119, CFAP126, CFAP141,
CFAP144, CFAP157, CFAP161, CFAP184, CFAP20, CFAP206, CFAP20DC, CFAP20DC-AS1, CFAP210, CFAP221, CFAP251, CFAP263, CFAP276, CFAP298, CFAP298-TCP10L, CFAP300, CFAP36, CFAP410, CFAP418, CFAP418-AS1, CFAP43, CFAP44, CFAP45, CFAP46, CFAP47,
CFAP52, CFAP53, CFAP54, CFAP57, CFAP58, CFAP58-DT, CFAP61, CFAP65, CFAP68, CFAP69, CFAP70, CFAP73, CFAP74, CFAP90, CFAP91, CFAP92, CFAP96, CFAP97, CFAP99, CFB, CFD, CFDP1, CFH, CFL1, CFL1P1,
CFL2, CFLAR, CFLAR-AS1, CFP, CGAS, CGB1, CGB2, CGB7, CGGBP1, CGN, CGREF1, CGRRF1, CH25H, CHAC1, CHAC2, CHAD, CHAF1A, CHAF1B, CHAMP1, CHAT, CHCHD1, CHCHD10, CHCHD2, CHCHD2P1, CHCHD2P5,
CHCHD3, CHCHD4, CHCHD5, CHCHD6, CHCHD7, CHCT1, CHD1, CHD1L, CHD2, CHD3, CHD4, CHD5, CHD6, CHD7, CHD8, CHD9, CHDH, CHEK1, CHEK2, CHERP, CHFR, CHGB, CHI3L1, CHI3L2, CHIC2,
CHID1, CHILL1, CHIT1, CHKA, CHKB, CHKB-CPT1B, CHKB-DT, CHL1, CHLSN, CHM, CHML, CHMP1A, CHMP1B, CHMP2A, CHMP2B, CHMP3, CHMP3-AS1, CHMP4A, CHMP4B, CHMP4C, CHMP5, CHMP6, CHMP7, CHN1, CHN2,
CHODL, CHORDC1, CHP1, CHP1P3, CHP2, CHPF, CHPF2, CHPT1, CHRAC1, CHRD, CHRDL2, CHRM1, CHRM1-AS1, CHRM3, CHRM3-AS2, CHRM4, CHRM5, CHRNA1, CHRNA10, CHRNA3, CHRNA4, CHRNA7, CHRNA9, CHRNB1, CHRNB4,
CHRNE, CHRNG, CHROMR, CHST1, CHST10, CHST11, CHST12, CHST13, CHST14, CHST15, CHST2, CHST3, CHST7, CHST8, CHSY1, CHTF18, CHTF8, CHTOP, CHUK, CHURC1, CHURC1-FNTB, CIAO1, CIAO2A, CIAO2B, CIAO3,
CIAPIN1, CIART, CIB1, CIB2, CIB4, CIBAR1, CIBAR1-DT, CIBAR2, CIC, CIDEB, CIDEC, CIDECP1, CIITA, CILK1, CILP, CILP2, CIMAP1B, CIMAP1C, CIMAP1D, CIMAP3, CIMIP1, CIMIP2C, CIMIP4, CIMIP5, CIMIP6,
CINP, CIP2A, CIPC, CIRBP, CIRBP-AS1, CIROZ, CIRSR, CISD1, CISD2, CISD3, CISH, CISTR, CIT, CITED1, CITED2, CITED4, CIZ1, CKAP2, CKAP2-DT, CKAP2L, CKAP4, CKAP5, CKB, CKLF, CKLF-CMTM1,
CKMT2, CKMT2-AS1, CKS1B, CKS2, CLASP1, CLASP2, CLASRP, CLBA1, CLCC1, CLCF1, CLCN1, CLCN2, CLCN3, CLCN4, CLCN5, CLCN6, CLCN7, CLCNKA, CLDN1, CLDN10, CLDN10-AS1, CLDN11, CLDN12, CLDN14, CLDN14-AS1,
CLDN15, CLDN16, CLDN2, CLDN23, CLDN3, CLDN34, CLDN4, CLDN5, CLDN6, CLDN7, CLDND1, CLDND1-AS1, CLDND2, CLEC12A, CLEC12B, CLEC14A, CLEC16A, CLEC18B, CLEC19A, CLEC2B, CLEC2L, CLEC4A, CLEC4E, CLEC5A, CLGN,
CLHC1, CLIC1, CLIC3, CLIC4, CLIC5, CLINT1, CLIP1, CLIP2, CLIP3, CLIP4, CLK1, CLK2, CLK3, CLK4, CLLU1, CLMB, CLMN, CLMP, CLN3, CLN5, CLN6, CLN8, CLN8-AS1, CLNS1A, CLNS1AP1,
CLOCK, CLP1, CLPB, CLPP, CLPSL2, CLPTM1, CLPTM1L, CLPX, CLRN1, CLSPN, CLSTN1, CLSTN2, CLSTN3, CLTA, CLTB, CLTC, CLTCL1, CLU, CLUH, CLUHP3, CLUL1, CLVS1, CLVS2, CLYBL, CLYBL-AS2,
CMAHP, CMAS, CMBL, CMC1, CMC2, CMC4, CMIP, CMKLR1, CMKLR2, CMPK1, CMPK2, CMTM2, CMTM3, CMTM4, CMTM5, CMTM6, CMTM7, CMTR1, CMTR2, CMYA5, CNBD2, CNBP, CNDP2, CNEP1R1, CNGA1,
CNGA3, CNGA4, CNGB1, CNIH1, CNIH2, CNIH3, CNIH3-AS2, CNIH4, CNKSR1, CNKSR2, CNKSR3, CNN1, CNN2, CNN3, CNNM1, CNNM2, CNNM3, CNNM4, CNOT1, CNOT10, CNOT11, CNOT12, CNOT2, CNOT3, CNOT4,
CNOT6, CNOT6L, CNOT7, CNOT8, CNOT9, CNP, CNPPD1, CNPY1, CNPY2, CNPY3, CNPY4, CNR1, CNRIP1, CNST, CNTD1, CNTLN, CNTN2, CNTN3, CNTN4, CNTN5, CNTN6, CNTNAP1, CNTNAP2, CNTNAP3B, CNTNAP3C,
CNTNAP4, CNTRL, CNTROB, COA1, COA3, COA4, COA5, COA6, COA6-AS1, COA7, COA8, COASY, COBL, COBLL1, COCH, COG1, COG2, COG3, COG4, COG5, COG6, COG7, COG8, COIL, COL11A2,
COL12A1, COL13A1, COL14A1, COL16A1, COL17A1, COL18A1, COL18A1-AS2, COL19A1, COL1A1, COL1A2, COL20A1, COL21A1, COL22A1, COL23A1, COL24A1, COL25A1, COL27A1, COL28A1, COL4A1, COL4A2, COL4A3, COL4A4, COL4A5, COL4A6, COL5A1,
COL6A1, COL6A2, COL6A4P1, COL6A5, COL7A1, COL8A1, COL8A2, COL9A2, COL9A3, COLCA1, COLEC11, COLGALT1, COLGALT2, COMMD1, COMMD10, COMMD2, COMMD3, COMMD3-BMI1, COMMD4, COMMD5, COMMD6, COMMD7, COMMD8, COMMD9, COMT,
COMTD1, COP1, COP1P1, COPA, COPB1, COPB2, COPB2-DT, COPE, COPG1, COPRS, COPS2, COPS3, COPS4, COPS5, COPS6, COPS7A, COPS7B, COPS8, COPS8-DT, COPS9, COPZ1, COPZ2, COQ10A, COQ10B, COQ2,
COQ4, COQ5, COQ6, COQ7, COQ7-DT, COQ8A, COQ8B, COQ9, CORIN, CORO1A, CORO1B, CORO1C, CORO2A, CORO2B, CORO6, CORO7, CORO7-PAM16, COTL1, COX10, COX10-DT, COX11, COX14, COX15, COX16, COX17,
COX18, COX19, COX20, COX4I1, COX5A, COX5B, COX6A1, COX6B1, COX6B1P7, COX6B2, COX6C, COX6CP18, COX6CP5, COX6CP7, COX7A2, COX7A2L, COX7B, COX7C, COX8A, COX8CP1, COXFA4, COXFA4L2, COXFA4L3, CP, CPA1,
CPA2, CPA3, CPA4, CPA5, CPAMD8, CPB2-AS1, CPD, CPE, CPEB1, CPEB1-AS1, CPEB2, CPEB2-DT, CPEB3, CPEB4, CPED1, CPLANE1, CPLANE2, CPLX1, CPLX2, CPLX3, CPM, CPNE1, CPNE2, CPNE3, CPNE4,
CPNE5, CPNE7, CPNE8, CPOX, CPPED1, CPQ, CPS1, CPSF1, CPSF1P2, CPSF2, CPSF3, CPSF4, CPSF4L, CPSF6, CPSF7, CPT1A, CPT1B, CPT1C, CPT2, CPTP, CPVL, CPVL-AS2, CPZ, CR1, CR1L,
CR2, CRABP2, CRACD, CRACDL, CRACR2A, CRACR2B, CRADD, CRAMP1, CRAT, CRB1, CRB2, CRB3, CRBN, CRCP, CREB1, CREB3, CREB3L1, CREB3L2, CREB3L2-AS1, CREB3L3, CREB3L4, CREB5, CREBBP, CREBL2, CREBRF,
CREBZF, CREG1, CREG2, CRELD1, CRELD2, CREM, CRHR1, CRHR2, CRIM1, CRIM1-DT, CRIP1, CRIP2, CRIP3, CRIPT, CRISPLD1, CRISPLD2, CRK, CRKL, CRLF1, CRLF2, CRLF3, CRLS1, CRNKL1, CROCC, CROCC2,
CROCCP2, CROCCP3, CRPPA-AS1, CRTAM, CRTAP, CRTC1, CRTC2, CRTC3, CRTC3-AS1, CRY1, CRY2, CRYAB, CRYBA1, CRYBA2, CRYBB2P1, CRYBG1, CRYBG2, CRYBG3, CRYGN, CRYGS, CRYL1, CRYM, CRYZ, CRYZL1, CRYZL2P,
CRYZL2P-SEC16B, CS, CSAD, CSDE1, CSE1L, CSE1L-DT, CSF1, CSF1R, CSF2RA, CSF2RB, CSF3, CSF3R, CSGALNACT1, CSGALNACT1-AS1, CSGALNACT2, CSGALNACT2-DT, CSH2, CSHL1, CSK, CSKMT, CSMD1, CSMD2, CSMD3, CSNK1A1, CSNK1D,
CSNK1E, CSNK1G1, CSNK1G2, CSNK1G3, CSNK2A2, CSNK2B, CSPG4, CSPG4BP, CSPG5, CSPP1, CSRNP1, CSRNP2, CSRNP3, CSRP1, CSRP1-AS1, CSRP2, CST3, CST7, CST9, CSTA, CSTB, CSTBP1, CSTF1, CSTF2, CSTF2T,
CSTF3, CSTF3-DT, CSTPP1, CT45A1, CT45A10, CT55, CT62, CT66, CT69, CT70, CT75, CT83, CTAGE12P, CTB-30L5.1, CTBP1, CTBP1-DT, CTBP2, CTC1, CTCF, CTCFL, CTDNEP1, CTDP1, CTDP1-DT, CTDSP1, CTDSP2,
CTDSPL, CTDSPL2, CTH, CTHRC1, CTIF, CTNNA1, CTNNA1-AS1, CTNNA2, CTNNA3, CTNNAL1, CTNNB1, CTNNBIP1, CTNNBL1, CTNND1, CTNND2, CTNS, CTPS1, CTPS2, CTR9, CTSA, CTSB, CTSC, CTSD, CTSE, CTSF,
CTSH, CTSL, CTSO, CTSS, CTSV, CTSZ, CTTN, CTTNBP2, CTTNBP2NL, CTU1, CTU2, CTXN2, CUEDC1, CUEDC2, CUL2, CUL3, CUL4A, CUL4B, CUL5, CUL7, CUL9, CUTA, CUTALP, CUTC, CUX1,
CUX2, CUZD1, CWC15, CWC25, CWC27, CWF19L1, CWF19L2, CWH43, CX3CL1, CX3CR1, CXADR, CXCL1, CXCL12, CXCL16, CXCL2, CXCL3, CXCL5, CXCL6, CXCL8, CXCR1, CXCR2, CXCR3, CXCR4, CXCR5, CXorf38,
CXorf58, CXorf66, CXXC1, CXXC4, CXXC5, CXXC5-AS1, CYB561, CYB561A3, CYB561D1, CYB561D2, CYB5A, CYB5B, CYB5D1, CYB5D2, CYB5R1, CYB5R2, CYB5R3, CYB5R4, CYB5R5, CYBA, CYBC1, CYC1, CYCS, CYCSP52, CYCTP,
CYFIP1, CYFIP2, CYGB, CYLD, CYP11A1, CYP17A1, CYP17A1-AS1, CYP1A1, CYP1B1, CYP1B1-AS1, CYP20A1, CYP24A1, CYP26A1, CYP26B1, CYP27A1, CYP27C1, CYP2AB1P, CYP2AC1P, CYP2D8P, CYP2E1, CYP2R1, CYP2S1, CYP2T1P, CYP2U1-AS1, CYP39A1,
CYP3A43, CYP3A5, CYP3A7, CYP46A1, CYP4A11, CYP4F12, CYP4F3, CYP4F8, CYP4V2, CYP51A1, CYP51A1-AS1, CYP8B1, CYREN, CYRIA, CYRIB, CYSLTR1, CYSLTR2, CYSRT1, CYSTM1, CYTH1, CYTH2, CYTH3, CYTH4, CYTIP, CYTOR,
CZIB, CZIB-DT, D2HGDH, DAAM1, DAAM2, DAB1, DAB2, DAB2IP, DACH1, DACT1, DACT3, DACT3-AS1, DAD1, DAG1, DAGLA, DAGLB, DALRD3, DANCR, DAND5, DANT2, DAO, DAP, DAP-DT, DAP3, DAPK1,
DAPK2, DAPK3, DAPP1, DARS1, DARS1-AS1, DARS2, DAW1, DAXX, DAZAP1, DAZAP2, DAZL, DBF4, DBF4B, DBI, DBIL5P, DBN1, DBNDD1, DBNDD2, DBNL, DBP, DBR1, DBT, DCAF1, DCAF11, DCAF12,
DCAF13, DCAF15, DCAF16, DCAF17, DCAF4, DCAF5, DCAF6, DCAF7, DCAF8, DCAF8-DT, DCAF8L2, DCAKD, DCBLD1, DCBLD2, DCC, DCDC1, DCDC2, DCDC2B, DCHS1, DCHS2, DCK, DCLK1, DCLK2, DCLK3, DCLRE1A,
DCLRE1B, DCLRE1C, DCN, DCP1A, DCP1B, DCP2, DCPH1, DCPS, DCST2, DCTD, DCTN1, DCTN2, DCTN4, DCTN5, DCTN6, DCTN6-DT, DCTPP1, DCUN1D1, DCUN1D2, DCUN1D3, DCUN1D4, DCUN1D5, DCXR, DCXR-DT, DDA1,
DDAH1, DDAH2, DDB1, DDB2, DDC, DDERMMAL, DDHD1, DDHD1-DT, DDHD2, DDI2, DDIAS, DDIT3, DDIT4, DDIT4-AS1, DDIT4L, DDN, DDOST, DDR1, DDR2, DDT, DDTL, DDTP1, DDX1, DDX10, DDX11,
DDX11-AS1, DDX11L10, DDX11L17, DDX11L2, DDX11L5, DDX12B, DDX17, DDX18, DDX19A, DDX19A-DT, DDX19B, DDX20, DDX21, DDX23, DDX24, DDX25, DDX27, DDX28, DDX31, DDX39A, DDX39B, DDX39B-AS1, DDX39BP2, DDX3P2, DDX3X,
DDX3Y, DDX41, DDX42, DDX46, DDX47, DDX49, DDX5, DDX50, DDX51, DDX52, DDX54, DDX55, DDX56, DDX59, DDX59-AS1, DDX6, DDX60, DDX60L, DEAF1, DECR1, DECR2, DEDD, DEDD2, DEF6, DEF8,
DEFB1, DEFB121, DEFB123, DEGS1, DEGS2, DEK, DELE1, DEMA1, DENND10, DENND1A, DENND1B, DENND1C, DENND2A, DENND2B, DENND2C, DENND2D, DENND3, DENND3-AS1, DENND4A, DENND4B, DENND4C, DENND5A, DENND5B, DENND5B-AS1, DENND6A,
DENND6A-DT, DENND6B, DENR, DEPDC1, DEPDC1-AS1, DEPDC1-AS2, DEPDC1B, DEPDC4, DEPDC5, DEPDC7, DEPP1, DEPTOR, DERA, DERL1, DERL2, DERL3, DESI1, DESI2, DET1, DEUP1, DEXI, DFFA, DFFB, DGAT1, DGAT2,
DGAT2-DT, DGAT2L7P, DGCR2, DGCR6L, DGCR8, DGKA, DGKB, DGKD, DGKE, DGKG, DGKH, DGKI, DGKK, DGKQ, DGKZ, DGLUCY, DGUOK, DGUOK-AS1, DHCR24, DHCR7, DHCR7-DT, DHDDS, DHDH, DHFR, DHFR2,
DHH-AS1, DHODH, DHPS, DHRS1, DHRS11, DHRS12, DHRS13, DHRS2, DHRS3, DHRS4, DHRS4-AS1, DHRS4L1, DHRS4L2, DHRS7, DHRS7B, DHRS7C, DHRS9, DHTKD1, DHX15, DHX16, DHX29, DHX30, DHX32, DHX33, DHX34,
DHX35, DHX36, DHX37, DHX38, DHX40, DHX57, DHX58, DHX8, DHX9, DIABLO, DIAPH1, DIAPH1-AS1, DIAPH2, DIAPH3, DICER1, DICER1-AS1, DIDO1, DIMT1, DIO2, DIO2-AS1, DIO3, DIO3OS, DIP2A, DIP2B, DIP2C,
DIPK1A, DIPK1B, DIPK2A, DIRAS2, DIRAS3, DIRC3, DIS3, DIS3L, DIS3L-AS1, DIS3L2, DISC1, DISP1, DISP2, DISP3, DIXDC1, DKC1, DKK1, DKK2-AS2, DKK3, DKKL1, DLAT, DLC1, DLD, DLEC1, DLEU2,
DLG1, DLG1-AS1, DLG2, DLG3, DLG3-AS1, DLG4, DLG5, DLGAP1, DLGAP1-AS6, DLGAP4, DLGAP4-AS1, DLGAP5, DLL1, DLL3, DLL4, DLST, DLX1, DLX2, DLX2-DT, DLX3, DLX4, DLX6, DMAC1, DMAC2, DMAC2L

Factor: SMC3 (structural maintenance of chromosomes 3)
